Organism: Drosophila melanogaster
Source: Alliance of Genome Resources disease annotations
Evidence codes: IEA electronic annotation

Associated genes (1):
- CG3021 (uncharacterized protein): implicated via orthology, IEA based on TRMU (Hsa)

Disease: transient infantile liver failure
A liver disease that is characterized by elevated liver enzymes, jaundice, vomiting, coagulopathy, and hyperbilirubinemia, and the presence of increased serum lactate and that has material basis in homozygous or compound heterozygous mutation in the TRMU gene, which is involved in mitochondrial protein translation, on chromosome 22q13.
Identifier: DOID:0080778
Synonyms: ACUTE INFANTILE LIVER FAILURE DUE TO SYNTHESIS DEFECT OF MTDNA-ENCODED PROTEINS; LFIT
Parent terms: is a autosomal recessive disease; is a Acute Liver Failure
